alopecia
Homo sapiens, DISEASES (Jensen lab), experiments channel; confidence from 1 to 5

A hypotrichosis that is characterized by a loss of hair from the head or body.

Identifier: DOID:987
Synonyms: AGA1; alopecia cicatrisata; alopecia cicatrisatas; androgenetic alopecia 1; Baldness; Female Pattern Baldness
Parent terms: is a hypotrichosis; is a Anatomical Pathological Conditions
Child terms with annotated genes: androgenic alopecia (127); alopecia areata (55)

Genes annotated directly: confidence 1, TIGA (14):
ABCB1 ABCB4 CACNB4 CIB1 CYP1B1 GDPGP1 IDH2 NGRN RMDN2 RUNDC3B SEMA4B ST3GAL1 STAM2 TTLL13

Genes annotated directly: confidence 2, TIGA (7):
HLA-A, HLA-B, HLA-C, POLR1H, PPP1R11, RNF39, TRIM31

Further genes annotated to more specific terms (182):
ITPR2, PAGE2B, LRRC37A, OPHN1, PMEL, PPP1R14B, ALX4, HOXC8, HOXC11, DIP2B, BAD, DMRTA2, SPAST, GORAB, MYOCD, EMSY, ULBP1, PLCB3, IL15RA, HOXD8, TMEM74, MYL6, CDC5L, RSPO3, CRHR1,
HLA-DQB2, LRRC37A2, IL2RA, TBX15, BUB1, SUPT3H, ALDH1L1, MTRNR2L10, AKAP1, TWIST2, CRYBA2, HOXC13, FAM9B, AR, HOXD11, PRR23B, SRD5A2, CFAP299, DPY30, HOXD3, EIF3E, FKBP2, PRDX5, FOXL2, HDAC9,
ZXDC, HOXC4, FGF5, RAB5B, CFAP100, ZXDA, HLA-DQA1, FOXL2NB, FZD10, IL4, CDK5R2, ERBB3, HOXD13, HLA-DQA2, GPR137, HOXD4, VEGFB, CDK2, DGKA, MEMO1, MASP2, BMP3, APEX2, KLF15, ARL17B,
EBF1, MAP2K4, TRMT112, KLF8, MAPT, EXOC2, MRPS22, SRM, HOXC6, EDAR, PRRX1, FEV, PODXL, ULBP3, DUSP22, LRRC32, FAR2, DKK2, LHPP, ESRRA, KANSL1, BHLHE41, XDH, RSPO2, MYL6B,
HOXD12, CATSPERZ, PYM1, ESYT1, PRR23A, ICOS, EMC2, WNT6, HOXC9, ALAS2, SLC14A2, KCNK4, WARS2, CCDC91, CYP27A1, LRMDA, CCNI2, SMARCC2, WNT10A, RUNX3, EEF1AKMT2, FOXE3, IL2, RUNX1, HOXD1,
HOXD9, RPS6KA4, EXOSC10, ACOXL, PRR23C, PRDM8, CTLA4, RAET1L, RPS26, RRAGB, RBM17, BBS12, COPB2, TRMT11, MKLN1, ULBP2, SYF2, IKZF4, PFKFB3, KATNAL1, FAM53B, VCF2, HOXC12, STH, IL13,
CMPK1, SEPTIN8, PRKAG3, KIF3A, MSI2, SPPL2C, RSRP1, TMPRSS12, PA2G4, SETBP1, HOXC5, THADA, SSPN, CIROZ, RPL41, ATF1, PAGE2, HOXD10, FOXD2, RAD50, ZC3H10, MRTFB, CCDC88B, IRF4, HOXC10,
CENPW, TARDBP, EVX2, IL21, SUOX, FAF1, SUCNR1
